Peeling of skin
Homo sapiens, Enrichr library DisGeNET

Set type: genes associated with a disease
Resource: https://www.disgenet.org

Genes (11):
CAST, CDSN, CSTA, KRT1, KRT10, LMNA, MBTPS2, MPDU1, SAMHD1, TGM5, ZMPSTE24
